Organism: Homo sapiens
Source: Alliance of Genome Resources disease annotations
Evidence codes: IAGP association of genotype and phenotype

Associated genes (1):
- APOA4 (apolipoprotein A4): implicated, IAGP

Disease: autosomal dominant tubulointerstitial kidney disease 6
An autosomal dominant tubulointerstitial kidney disease characterized by the onset of slowly progressive chronic renal failure beginning in mid-to-late adulthood that has material basis in heterozygous mutation in the APOA4 gene on chromosome 11q23.
Identifier: DOID:0061121
Synonyms: ADTKD6; APOA4-related disorder
Parent terms: is a autosomal dominant tubulointerstitial kidney disease
